nucleotide-binding domain, leucine rich repeat containing receptor signaling pathway
Rattus norvegicus, Gene Ontology annotations

The series of molecular signals initiated by a ligand binding to a nucleotide-binding domain, leucine rich repeat containing receptor (NLR), and ending with the regulation of a downstream cellular process. NLRs are cytoplasmic receptors defined by their tripartite domain architecture that contains: a variable C-terminus, a middle nucleotide-binding domain, and a LRR domain that is variable in the repeats composition and number.

Identifier: GO:0035872
Synonyms: NLR signaling pathway; nucleotide-binding domain leucine-rich repeat containing receptor signaling pathway; nucleotide-binding domain, leucine rich repeat containing receptor signal transduction; nucleotide-binding domain, leucine rich repeat containing receptor signal transduction pathway; nucleotide-binding domain, leucine rich repeat containing receptor signalling pathway
Parent terms: is a cytoplasmic pattern recognition receptor signaling pathway
Child terms with annotated genes: nucleotide-binding oligomerization domain containing 1 signaling pathway (4); nucleotide-binding oligomerization domain containing 2 signaling pathway (10)
Aspect: biological process
Evidence codes: ISO sequence orthology; ISS sequence or structural similarity

Genes annotated directly (1):
- Rnf34 (ring finger protein 34): involved in, ISS; ISO

Further genes annotated to more specific terms (11):
Lacc1, Nfkbia, Inava, Xiap, Irf5, Nod2, Irgm, Rela, Ripk2, Nod1, Otulin
